regulation of brood size
Homo sapiens, Gene Ontology annotations

Any process that modulates brood size. Brood size is the number of progeny that survive embryogenesis and are cared for at one time.

Identifier: GO:0060378
Parent terms: is a multi-multicellular organism process; is a multicellular organismal reproductive process; is a biological regulation
Aspect: biological process
Evidence codes: IEA electronic annotation; ISS sequence or structural similarity

Genes annotated directly (2):
- SH3PXD2B (SH3 and PX domains 2B): involved in, IEA
- TEKT3 (tektin 3): acts upstream of positive effect, ISS
